Pseudohypoaldosteronism type 2B ORPHA:88939
Homo sapiens, Enrichr library Orphanet Augmented 2021

Set type: genes associated with a disease
Resource: http://www.orphadata.org/

Genes (101):
SIX5 KDELR3 DNAJC22 DOCK6 PLOD3 LRP5 COL27A1 TEAD1 CREB3L1 HOXC6 RHBDF1 FAT1 PYCR1 CCN1 TMEM44 TMEM54 SEZ6L2 HOXC8 KRT18 FKBP10 TUBA1C FHL2 HOXC9 GPRC5A TMC7
LRRC8E ETV4 HOXB8 WNK4 HOXB6 SEMA4G MYO1C P4HA2 TROAP GTF2IRD1 FGFR4 PTPRF SPATS2 TICRR MNX1 KIF23 CARD10 KIF7 PAK4 GPX8 P3H4 SHROOM1 LAMB1 NR2F2 KIRREL1
SATB2 TEAD4 SERPINH1 HMGA2 HOXB5 TBX3 PBK GATA6 FLNB CDCA3 KIF18B TRAM2 LOXL2 STC2 BCAR1 LPIN3 GNA11 KAZALD1 MOCOS AJUBA HOXB7 TONSL BAIAP2L1 MYO19 ERCC2
FOXM1 GDF15 SMTN HOXB9 HOXA3 DIAPH3 FOXL1 HOXA11 TEAD3 PLK1 IQGAP3 PCGF2 PDIA5 ISX SPRY4 KRT8 HJURP IL11 FOXD1 HSPG2 ANO7 KDELR1 PTPRH RRBP1 FBLIM1
CLCN2
